hypomyelinating leukodystrophy 10
Xenopus tropicalis, Alliance of Genome Resources disease annotations

A hypomyelinating leukodystrophy characterized by autosomal recessive inheritance of progressive postnatal microcephaly, severely delayed psychomotor development and hypomyelination that has material basis in homozygous mutation in the PYCR2 gene on chromosome 1q42.

Identifier: DOID:0060788
Synonyms: HLD10
Parent terms: is a autosomal recessive disease; is a hypomyelinating leukodystrophy
Evidence codes: IEA electronic annotation

Associated genes (1):
- pycr1 (pyrroline-5-carboxylate reductase family, member 1): implicated via orthology, IEA based on PYCR2 (Hsa)
